Macrophages, Blood
Mus musculus, singleCellBase

Subtypes: Bone marrow_derived macrophage and adipose tissue macrophages ); Bone marrow macrophages; M1; M2; M2 macrophages; Maturing macrophages
Papers: Single cell transcriptomics based-MacSpectrum reveals novel macrophage activation signatures in diseases | Single-cell transcriptomics of 20 Mouse organs creates a Tabula Muris | CD47 blockade augmentation of trastuzumab antitumor efficacy dependent on antibody-dependent cellular phagocytosis | Single cell transcriptomics identifies a unique adipose lineage cell population that regulates bone marrow environment | dropEst:pipeline for accurate estimation of molecular counts in droplet-based single-cell RNA-seq experiments
Tissue: Blood

Markers, PMID 30990466 (5):
Zfp120, Lyz2, F4, Ptprc, Adgre1

Markers, PMID 30283141 (7):
Cd74, Ahnak, Ly6d, Mpeg1, Adgre1, Cd68, Irf8

Markers, PMID 30990466 (8):
Adgre1, F4, Cd86, 80, Tnf, Ptprc, Lyz2, Nos2

Markers, PMID 30990466 (9):
- F4
- Zfp120 (zinc finger protein 120)
- Retnla (resistin like alpha)
- Chil3 (chitinase-like 3)
- Mgl2 (macrophage galactose N-acetyl-galactosamine specific lectin 2)
- Lyz2 (lysozyme 2)
- Arg1 (arginase, liver)
- Ptprc (protein tyrosine phosphatase receptor type C)
- Adgre1 (adhesion G protein-coupled receptor E1)

Markers, PMID 31689243 (4):
Arg1, Arg2, Mrc1, Mrc2

Markers, PMID 31689243 (3):
Adgre1 Apoe Cx3cr1

Markers, PMID 32286228 (1):
Ms4a7

Markers, PMID 29921301 (2):
- Ly6c2 (lymphocyte antigen 6 family memberC2)
- Cd14 (CD14 antigen)

Markers, PMID 32703960 (1):
- NA

Markers, PMID 32703960 (1):
- NA
